Organism: Homo sapiens
Source: Enrichr library Virus-Host PPI P-HIPSTer 2020
Set type: human proteins that interact, or are predicted to interact, with a virus or viral protein
Resource: http://phipster.org/

Genes (9):
ATM ELAVL1 GRB2 NPM1 SRC STAT1 TERF2 TK1 VCP

Gene list: Human papillomavirus type 62 putative replication protein E1 (gene: E1)
